GO term: tryptophan synthase activity
Species: Pseudomonas aeruginosa PAO1
Database: Gene Ontology annotations
Description: Catalysis of the reaction: L-serine + (1S,2R)-1-C-(indol-3-yl)glycerol 3-phosphate = L-tryptophan + glyceraldehyde 3-phosphate + H2O.
Identifier: GO:0004834
Parent terms: is a hydro-lyase activity
Aspect: molecular function
Evidence codes: IBA biological aspect of ancestor; IEA electronic annotation

Genes annotated directly (2):
- trpA (tryptophan synthase subunit alpha): enables, IEA; IBA
- trpB (tryptophan synthase subunit beta): contributes to, IBA | enables, IEA
